microRNA set: Dennd5b
Species: Mus musculus
Database: miEAA, miRTarBase mature

microRNAs (11):
mmu-miR-1928, mmu-miR-221-3p, mmu-miR-222-3p, mmu-miR-3058-5p, mmu-miR-3065-5p, mmu-miR-3081-3p, mmu-miR-3473d, mmu-miR-541-5p, mmu-miR-582-3p, mmu-miR-674-5p, mmu-miR-697
